(S)-2-(5-amino-1-(5-phospho-D-ribosyl)imidazole-4-carboxamido) succinate lyase (fumarate-forming) activity
Xenopus tropicalis, Gene Ontology annotations

Catalysis of the reaction: (S)-2-(5-amino-1-(5-phospho-D-ribosyl)imidazole-4-carboxamido)succinate = fumarate + 5-amino-1-(5-phospho-D-ribosyl)imidazole-4-carboxamide.

Identifier: GO:0070626
Parent terms: is a amidine-lyase activity
Aspect: molecular function
Evidence codes: IBA biological aspect of ancestor

Genes annotated directly (1):
- adsl (adenylosuccinate lyase): enables, IBA
